Organism: Homo sapiens
Source: Harmonizome dataset GO Cellular Component Annotations 2025
Set type: cellular component
Association: gene-cellular component associations from curated gene annotations
Measurement: association by literature curation

Genes (16):
ABCA7, ATP1B2, CNTF, FMR1, FYN, GRM2, GRM3, ITGB1, KCNJ10, KCNK2, MAPT, PINK1, SIRT2, SLC1A1, SLC1A2, SLC4A8

Gene set: glial cell projection
A prolongation or process extending from a glial cell. (Gene Ontology, GO_0097386)
Link: http://amigo.geneontology.org/amigo/term/GO:0097386
